# ZNF646 (zinc finger protein 646)

Organism: Homo sapiens
Source: ChIP-Atlas target genes
Method: ChIP-seq peaks within 1 kb of the transcription start site, averaged over public experiments; at most 1,000 genes are listed

Genes ranked by mean peak score (1000):
SPOP, GID4, ATPAF2, NPAS4, CASC3, SH2D6, C2, MXI1, XKR7, IQSEC3, BTN3A2, ASGR2, ETV4, STAT6, FAAP20, GPR137, CCDC66, DYNLT2B, PAN3, ZNF860, OSBPL10, CHST13, DIXDC1, PLPPR2, MAP3K2,
OBSL1, INHA, GNAQ, ZNF827, ADAR, ADAMTS10, ZNF790, FCHSD2, BAG6, YJU2, HTR5A, SRFBP1, CCN1, SPSB1, TSHZ2, HMGB1, MAF, CXCL2, PRKCE, CIMIP5, FBXO11, TFAP4, ANP32E, CELSR3, DMTN,
SYBU, SERPINA11, RAB37, ADAMTSL2, FAT4, BBX, INSM2, ESPNL, STRN, PLA2G10, TTI2, PHF19, PTPRU, TMEM177, CABIN1, SERPINE1, BOC, SLC2A12, DHRS13, MTRNR2L2, MAP4, BIRC3, CPLX2, CHGB, TGM2,
ZNF527, ECE1, RASGRF2, ACSL1, ZNF565, ZNF146, NAT8, SLC7A2, EPHX2, SPRED1, ZNF260, NFE2L1, PLPPR1, CASP7, GPANK1, CSNK2B, NDUFA2, IK, SMAP2, GLRA1, RABGAP1L, L1CAM, LGR6, RAB17, EFNA1,
ADGRG7, BAMBI, CTDSPL, COLGALT2, NR2F6, BCL7A, STARD4, GAB1, SP3, WASF2, IFNAR1, BMF, BARHL1, CMTM3, SOX5, CPEB4, NHLRC1, HACD1, DTNA, PLK5, CHD4, MEIS2, ZNF71, SSH1, RELT,
ADAM10, FREM1, ELOVL2, NFIX, ASB9, NR2F1, HDDC2, ZNF566, CCDC187, BCL2, APOLD1, RBMS1, PLIN3, AXL, KCTD15, MAB21L3, DOP1B, SPTSSA, C2CD5, ARSA, ADRM1, MTRNR2L8, NAB2, ERAP1, NRSN2,
PAICS, KLHL32, EPHA10, TRIB3, PRKCD, PHKA1, FXYD1, CDC42EP4, ARHGAP28, KAAG1, DCDC2, C2CD2, DUSP10, CCDC171, STX16, UBE2QL1, CLMN, SLC2A10, TMEM248, C1orf53, SHF, PALMD, SLC8A2, PTAR1, DPF1,
CIMIP6, BTN3A3, UAP1, MTAP, UBE2K, ELF2, RAD52, SCN1A, CDKL5, ZNF383, IL15RA, RANBP3, IFITM1, TNIP2, CHRNA2, HECTD1, MYCBP2, AIG1, PIGQ, CDC37, IL1R1, NOD2, NHSL1, AHCYL2, ZKSCAN3,
MTF2, ZNF345, SP5, PCGF1, HPCAL1, EPHX4, CCNP, ABCC6, SLC6A6, IL11RA, ARHGEF17, MAPK8IP2, PKP4, ATXN1, CHRFAM7A, PHF10, HMOX1, KDM6A, GOLIM4, CEACAM1, HSD17B2, MRPL1, TBP, PSMB1, LRFN1,
ARRB1, PEMT, PTCH1, RNF24, SYTL1, CCR7, C1orf21, CD300A, MMP24, MED23, KRT23, HMBOX1, SNAP25, PRSS8, FOXP2, BBS12, TGFBR2, MAGI2, SPG21, RASSF9, SEMA4F, BCL9, CHUK, ERFL, MTOR,
SPTLC3, PCGF2, GOT2, SPDYE14, SPDYE10, SRP54, ONECUT2, RUNDC3B, PREP, BBC3, FGD3, HPCA, SRGAP3, FUT5, RASGRF1, RAB7B, DAB2, MSH5, RAB18, IFITM2, SKAP2, TSKU, ASXL3, GGT5, TNFSF4,
ARHGAP12, GDF5, MTMR3, PCDH1, FAF1, VNN3P, MICAL2, RPAP3, GDAP1L1, NTSR2, DRG2, NFKB1, UNC80, LHFPL5, PABPN1, SPATA2, BCORL1, DAAM1, SMN2, SMN1, HMGA2, PLEKHM3, ANKRD36C, TBC1D19, FYB2,
FSTL3, ARID5B, YAP1, NUF2, H4C12, EIF3C, TMEM242, SST, NDUFAF5, ESF1, HP, DHRS4L2, GCDH, ZBTB20, PTCHD4, TOP2B, ZNF529, SNX12, SLC11A1, FRK, RNF220, FRAS1, ANKS4B, RICTOR, NXT2,
HERC1, INTS12, GSTCD, INSR, GBP1, TEFM, CDK5RAP1, HEMK2, HERC3, CYB5R4, TRIP4, NIPSNAP3A, LRRC59, CCNY, PRH2, TUBA1A, TMEM263, OGDHL, DCHS1, BIRC6, NHERF2, RAPGEF2, TNFAIP8, NBPF1, GRM1,
APOL1, CEP192, CCDC92B, RBSN, FST, GGA2, SSC4D, PEBP1, PNRC1, MRPS31, HIP1, DLL3, AGT, HEATR5A, ACSM1, ENOSF1, SRSF11, LRRC40, SLC2A14, LTN1, BRMS1L, ZNF382, SETD2, CYTH1, ZNF546,
UGT2B10, AAR2, KIZ, FAM227B, DTWD1, AMOTL2, MAX, IL1RN, VRK2, NSD3, LDB1, CPED1, PRMT5, PPARGC1A, ANKRD36, KIAA1958, CRYM, HSDL2-AS1, RPL26, ARMC5, WDR36, TMEM182, SLC67A2, ZSCAN22, ZNF337,
SERTAD2, TNFSF10, DENND2B, SLC35A3, FAM177A1, CMTR2, MBNL2, C14orf119, ACIN1, IFT56, STMN3, SATB1, MNAT1, DTD2, SLCO5A1, DNAJC6, EGLN2, MTX2, MSRB2, FBH1, MIA2, ZNF442, SLC36A4, PEX3, DDX1,
ADK, ADAT2, RBM28, UBE3A, HES3, EIF4A3, ZNF2, CD59, VSTM2L, TSEN15, TPR, ODR4, METTL9, BICC1, MRPL21, IGHMBP2, IARS1, TSLIG3B, ZNF461, MRPL39, FITM2, TRMT6, MCM8, H3C3, INIP,
NRL, MARCHF4, DCAF11, WSCD1, NFIB, FKBP7, DNAH14, NPEPL1, MDFI, RBM45, CPNE4, PMS2, PDE1C, AIMP2, RHOBTB1, HIPK3, GCA, BIRC2, ZNF839, COPB2, SOX8, LMF1, DCP1A, BCL7C, APOC2,
ZNF277, SKP1, PIBF1, DOCK4, DIS3, PRLH, ESYT2, VANGL1, IKZF3, NREP, STX18, KCNH2, RNF43, USPL1, SCN9A, OPA1, NFKB2, SHANK2, SNRPB2, UNC50, H4C11, COA5, HDAC4, GMCL1, SCFD1,
PGRMC2, MRPL44, MEF2A, GTF3C3, NEURL2, CTSA, PTPRN, PPP3R1, BPIFB2, NOC3L, GXYLT1, PDE4C, PCNA, CSF1, CHRM4, WTAP, TCFL5, SOD2, POLR3E, GCFC2, DCAF10, CYP51A1, CST11, PCSK1N, MDP1,
EBAG9, CHMP2B, CADPS2, ABCA3, RTF2, SLC25A21, PNN, LEMD3, DGKA, CCDC88A, ASNSD1, ASDURF, ZNRF3, MIPOL1, ZKSCAN8, THOC3, CNOT6L, ANKRD36B, FAM117B, COPS8, PNPLA1, PIGF, GPHA2, CRIPT, RGPD8,
RGPD6, RGPD5, RFC1, MTHFS, KCNN4, E2F6, ABT1, ZNF391, RABGGTA, NABP1, DISC1, ADGRE5, ZFP1, TLE3, PDZD9, MAFF, ITPRID2, LUC7L, TMEM230, SLC44A1, RPL37, NOL7, MLLT3, MBIP, SCGN,
RNF150, RMDN2, RSPH3, KATNA1, SLC7A6OS, PRMT7, ACBD5, SLCO2A1, RMND5A, FANCL, FHIP1A, SLCO4C1, CCDC138, STEAP1, NANP, IFITM3, MTIF2, GTPBP10, WDR11, PUM2, KRTAP10-4, ZNF850, SELENOP, POLR2J3, MOB4,
CHRNA7, TMEM14A, PRORP, PPP2R3C, HDAC2, DUS2, DDX28, COMMD1, CNOT2, TRMT61B, NUDT15, ARHGAP24, TARS3, RAB5B, PKHD1L1, TTPAL, SNTB1, CRNKL1, CFAP61, KISS1, ZNG1B, INSYN2B, FRA10AC1, COQ8B, DYNLT2,
SCP2, PREX2, MFF, ERMARD, IGDCC4, ZBED11, VEGFA, TBXA2R, NAGK, ELK3, DNAJC11, AKAP9, ZNF420, STAT3, ZNF148, FAM133B, SIK2, PLEKHO2, CAPRIN2, PCNP, ZNF451, TFAM, MAD2L1BP, INTS9, GTPBP2,
CCNL1, ST8SIA1, CDC73, UGT2A3, LTV1, ORC4, MBD5, DHRS4, HIBCH, DNAJC10, CTNNB1, SLC25A12, PIP4P2, MRS2, CHGA, TGFB2, ZNF583, TAMM41, NDUFS3, KBTBD4, GOSR2, DNAJC19, XRN2, TM9SF1, STEAP2,
MTERF1, COPS7B, ZSWIM7, UGGT1, TTC19, TP53I3, PET117, MRPS5, KAT14, PHAF1, ANKAR, UQCC1, SORBS2, NES, MMADHC, ZNF607, CDIP1, SPATC1L, AHI1, SRSF6, AARS2, SCPEP1, ZC3H6, PNP, STXBP5L,
RNF128, PSMD12, DLGAP3, CBX1, RPS7, KANSL3, USP40, COX18, CCT4, ANKEF1, STMP1, TUBGCP3, SLC35F5, IKZF4, PYGB, PSMD3, PCNX4, G2E3, FBXO41, SAYSD1, FANCI, CEP83, GSTM4, CIAO2B, CES2,
ALKBH2, ZNF780B, ZFP30, VAMP8, TSN, SNRPD1, RASGRP3, POLR1B, PAQR9, PABIR1, DAD1, CYB5R3, INSIG2, COA1, CCDC83, ACOT1, IFT70A, CEP295, TMEM186, RPP21, PMM2, ORC2, GTF2B, FXN, RALGAPA1,
PLCH1, H4C15, H4C14, FAM47E, VTA1, NMBR, KIAA0319, GPRC5B, EDEM2, SULT6B1, SRRM1, RHOBTB2, KDM3A, EPM2A, CEBPZOS, SULT1B1, SF3A3, RNF130, PIK3R3, PGBD5, OPRD1, FYN, TNFSF12-TNFSF13, TNFSF12, TMEM41A,
FBXO33, CRB1, ALDH18A1, ZNF23, IPO4, CCN2, C1RL, ZNF622, SDHAF3, IPO13, THUMPD3, SPAG16, EIF2D, WDTC1, RUFY2, LMO3, EMC9, DNMT3A, ASCC3, ACYP2, ACSL5, ACKR3, PSMF1, LOC389831, NOTCH2NLA,
NAT10, ITGAV, GIPR, FBXL17, ATP5MC2, THNSL1, RPL5, RIMBP3C, RIMBP3B, PRR19, PAFAH1B3, GTF2H2C_2, GTF2H2C, FUS, EPB41L1, TRAPPC6B, SLC24A1, SCAND1, PTPN4, PIGU, PANK2, INTS14, DYNLRB2, MTURN, JRK,
PTP4A2, MAML3, WDR35, SSBP4, PHC3, CNPPD1, CFL2, ANK1, NOAZFP, ZNF25, HNRNPUL1, HASPIN, ESCO1, PPM1H, GTF2H2, ETNK1, VPS16, PHF3, PCED1A, NME1-NME2, NME1, CDKL4, SLC40A1, PLCXD2, MTHFD2L,
CPPED1, COG7, STAM2, RAD50, NT5DC1, NDUFAB1, MPHOSPH10, MCEE, MARCHF7, ATG9A, ANKZF1, AATF, VCPKMT, TSG101, SRSF10, RPAP2, PON2, GLMN, BRAP, ACAD10, SDR39U1, KCTD2, EXOC2, CD2AP, ATP5PD,
ZNF638, XYLB, THUMPD1, SNX32, LOC112694756, ZNF432, TIGD1, SNF8, PLEKHH2, PHACTR4, OXSM, NGLY1, LDLRAD3, FERMT1, EIF4E2, ZNG1E, ZNG1C, TNS1, SF3A1, CCDC157, ZNG1F, SOX13, FOXJ3, EPC1, RBM12,
PSME3, CPNE1, TRDMT1, TRAPPC12, TMEM18, NEDD9, HSD17B11, GLCE, TMEM98, SMAD2, LPIN3, LATS1, CLEC2B, TMEM86A, TBCD, SUPT3H, POLK, NELFA, IRF9, CPSF4L, CERT1, ALKBH3, ZNF184, OXTR, NUP54,
NHEJ1, HEXA, EEA1, CSE1L, BNIP3L, BCL10, ZSCAN25, TTLL4, TFDP1, STK25, NDUFA10, ZMPSTE24, TMEM260, PHOSPHO2, EGR2, CFAP210, PEX39, ATP9A, USP42, SUMF1, SAR1B, RPL31, MRPL17, KIFC1, ZC3H12D,
SNRPB, PCK2, OSBPL8, MRPS2, LDAH, DARS1, PIERCE1, XKR9, LACTB2, TSLIG3A, TMX4, SPNS1, DCP1B, CLCC1, TRPM7, SARAF, MIS18BP1, KIAA1586, FRY, TMEM181, SH3KBP1, LCA5, CHIC2, UFL1, SORT1,
PSMG1, KAT7, ITFG2, CTNNBL1, C15orf61, ATRN, ARHGAP26, VSNL1, NUDT4, RHOB, DDX18, ANXA2, ZNF407, SERINC2, RRN3, PELI1, NCOA5, COG6, SMIM26, MRPS18C, LRRC37A3, HELQ, FANCF, FAM47E-STBD1, COMMD3-BMI1
